Transcription factor: AEBP2 (AE binding protein 2)
Species: Homo sapiens
Database: ChEA3 tissue library, all tissues
Content: genes co-expressed with the factor in samples of this tissue

Co-expressed genes (300):
ETNK1 PPP1CB TMEM33 TLK1 BAG4 MIER1 CSNK1A1 TSPYL1 LSM12 ZNF286A EIF4E HNRNPH1 ANP32E STRN3 SKIL FOXN2 TRA2A CAPZA1 SRSF6 DNA2 PTEN C6orf62 SAR1A TBL1XR1 DCUN1D4
EIF2S3 FAM76A CHP1 THUMPD1 LCLAT1 PDS5B ZNF85 TRIM59 ANKRD40 CNOT9 THAP5 MORF4L1 PAFAH1B2 TAF1B SRSF10 ARF6 SLC30A7 NUP155 PALS2 SEC22B BROX CACUL1 TMEM126B RAP2C CARMIL1
PRDX3 SRSF3 DCUN1D1 NAA15 XRRA1 UBE4A ZCCHC10 RO60 TMEM209 MMS22L PHACTR2 CTD-2301A4.3 CCNC TOR1AIP2 ZDHHC2 DTL DCLRE1C CBR4 ARID2 TMEM41B SLC39A10 MAPK1IP1L ENAH INO80D EAF1
TIAL1 RIN2 PTBP2 PRELID3B ZFX ANKRD10 CXADR RGPD5 ZNF721 LARP4B BCL10 TMTC3 TMX1 SUGT1 FNIP1 KLHL28 RP4-635E18.9 PRXL2C DNAJC3 REEP3 SLC41A2 MRPL42 ZNF518B OCLN IAH1
DNAJA2 WTAP CRIPTO3 SLC39A9 SLC30A8 DCP2 NUDT19 SET RRP15 RPL17P40 ING3 RAB33B GTF2E1 FAM171B THRAP3 GAN TMED4 SLX4IP FERRY3 ADNP BCAT1 TXLNA PER2 SAR1B VSIG10
NAA20 BLOC1S3 RBBP5 SRP9 ZNF286B SUMO1 TERF1 ZNF675 DNAJC24 JKAMP RP3-391O22.1 DNAJC16 PCNP SYT14 PSMA3 PRPF39 NR6A1 UBE2G1 ORC3 MTPAP PPP6R3 PAN3 UBE2B FAM117B GPR22
TASOR RAB21 YWHAZP4 SLC30A4 BARD1 MARCHF6 CASP2 SRPRB PARD6B HELLS NHSL1 TCF23 SYNJ2BP POGLUT1 SCGN RP11-611O2.3 ZNF146 RAP2B LIN7C MPHOSPH9 ZNF124 OMD C18orf54 ANKRD39 CDC7
MIR1915HG ZNF99 SSR1 EYA3 ZNG1E UFM1 SPATA1 FANCL DYNLT3 CPNE8 KCNV1 AASS SINHCAF MKRN9P SRP19 AC002429.5 ZNF814 CTC-359D24.3 UBE2N NAPG R3HCC1L DNMT3A NDUFV2P1 SP4 TOM1L1
STRC MOB1B EXOSC6 DPH6 PSMB5 RP11-390M11.1 SCG5 EIF2S1 RNF217 ZNF121 ZDHHC13 SDHD NDUFS5P1 ZNF486 GPBP1 UBA6 G6PC2 OPRD1 MIDEAS RP11-515E23.1 TBC1D24 PSMD11 PPP3CA NANOG RP11-490K7.4
N4BP2L2 CTB-2L9.1 ACOXL AGO1 CSTF1 PDE6A ZNF558 DCAF13 TTR ZNF483 LDHAL6CP SENP5 RP11-460G11.2 SKP1 RAD52 RP1-179N16.3 C1orf56 EIF1AD CENPQ SNX24 GCG RANBP17 CCND2 GDAP2 PAK1IP1
CALM2 WNK3 CDC42BPA ELOVL6 SKA1 RP11-638L3.4 SLC39A11 UBE2W DNTTIP2 MTND1P32 SMU1 TMEM263 AK6 ZNG1B CNEP1R1 ZNF451 NUP43 ATP5PBP1 PATJ FAM234B PHKG1 KANSL1L CCDC38 ZNF253 ZNF891
HTN1 R3HDM2 ZNF568 MAK16 RP11-162G10.1 PCDHGA8 SRGAP2B MRPS17 C17orf75 CSNK2A2 ZNF382 GPALPP1 UBE2V2 PFKFB2 RP11-646I6.3 CTD-2311M21.2 RCHY1 PPP2R5C SPCS2P4 RP11-16E23.4 SSR4 MARVELD2 SRGAP2C QPCT RBBP4
